SCMH1 (Scm polycomb group protein homolog 1)
Homo sapiens, ChEA3 tissue library, muscle

Content: genes co-expressed with the factor in samples of this tissue

Co-expressed genes (300):
RBM38, NFYC, BZW2, SNTA1, ALDH4A1, PRUNE1, GSTM4, MTFR1L, PRDX2, TMOD1, CDK16, KLHDC3, REPIN1, IKZF4, DCAF5, FAHD2B, NECAB3, MDH2, TBKBP1, ACO2, SLC25A23, RCSD1, CS, INPP5A, PDHA1,
NT5M, ACAD8, PCIF1, FRS3, ZER1, RASL10B, AIFM1, TMEM94, SOBP, ECI1, ENTREP1, MTARC2, PDK2, ATG4D, SYNGR2, SMYD1, RNF5, UQCRC1, IMMT, CITED4, MVB12B, KLC4, PMF1, SMARCD3, ZNF853,
NTF4, AL365181.1, DENND4B, MED24, MAPKAPK2, COX5A, TLE2, SIRT3, ACTR1B, CDIP1, RXRG, DCAF11, TLE5, CCDC69, MARK4, HDAC11, ZNF672, FOXRED1, ARAF, PREP, PANK4, DNAJC4, TMEM201, NEURL2, HID1,
BCKDHA, PTGES2, SDHA, JPH2, ZNF76, WDTC1, ATP5F1B, NDUFV1, ROGDI, IDH2, ACTMAP, FBXW4, DELE1, MFN2, MRPL38, FAAH, HRC, DBNDD2, ADRA2B, GOT1, PLAAT1, FAM78A, POLL, MYL3, ORAI1,
HMCES, DMAC2, LDB3, TFEB, EPHX2, SPAG7, FNTB, SLC2A8, DUSP22, EEF1A2, ACTN2, UCKL1, KAT8, SDR39U1, CAP2, EEFSEC, DPF3, TRAP1, SLC25A11, MPND, PPP1R3F, MOAP1, FOXJ2, CELSR2, IFNLR1,
TMEM143, NDUFA8, USP30, BCAT2, RPAP1, NDUFS2, SLC25A3, PICK1, CERS1, DNAJB2, PNMT, RTN2, SYNGR1, ART5, ECH1, TMEM121B, PRPF40B, ZNF784, NXN, GSTK1, FOXO4, FXYD1, NMNAT3, ECSIT, ATPAF1,
VWA7, LRRC20, LGI4, PTP4A3, CLYBL, FITM1, OAZ2, ABTB2, RILP, BAG1, PTGES3L, C22orf39, C6orf136, RNF10, RAB5B, GYG1, TAB1, PIP4K2B, ATP5F1D, GOT2, NDUFA10, AMHR2, HDAC5, GAMT, MRPL10,
ST3GAL3, MCRIP2, NDUFS8, HAGH, CFAP46, CACNG6, RGL2, PPP1R1A, SMDT1, FHL3, RALGPS1, FAHD2A, CTNNBIP1, VDAC2, USF2, WNT11, SLC29A2, DCXR, PUDP, NKAIN1, FBRSL1, CYC1, MIB2, UNC45B, OGDH,
HSF1, NUBP1, STARD10, PTPA, USP2, DAB2IP, SMYD2, BAG6, ACADS, CARM1, MAF1, MTX2, THRA, APEH, KCTD2, HADH, SLC6A8, LIPT2, MINDY1, SAMM50, ATP5F1A, PPIF, FASTK, CRAT, OXA1L,
SFXN4, ENDOG, DUSP26, PPM1J, FH, NLRX1, IDH3B, RMND5B, DLAT, ALKBH5, SLC35A4, TAFAZZIN, RNF123, ZNF710, RABL6, RSAD1, DGAT1, SGF29, CHCHD10, ALAS1, GMPR, SH3BGR, CHDH, ASB12, PPP1R16A,
POPDC3, UQCRC2, ILRUN, RTF1, C11orf71, RAVER2, HIF1AN, NUDT8, ASB2, KLHDC9, KIAA0319L, TMEM161A, SLC25A4, TRPT1, MEF2D, SNRNP25, CLUH, DNAJB5, CTDNEP1, QDPR, PTOV1, ACOT2, LMO1, RNF31, MRS2,
RPP25L, R3HCC1, DNAJA3, DUSP3, RAD23A, ALDOA, RASGRP2, RSPO3, TACO1, UQCRFS1, PEX19, IQSEC1, STK25, ADSS1, AMIGO1, USP19, CBX7, ANO8, ATG9A, RPRD1B, PCBD1, TECR, SIRT4, SPEG, UBQLN4
